nephrotic syndrome type 10
Mus musculus, Alliance of Genome Resources disease annotations

A familial nephrotic syndrome characterized by early childhood onset that has material basis in homozygous or compound heterozygous mutation in the EMP2 gene on chromosome 16p13.

Identifier: DOID:0080386
Synonyms: NPHS10
Parent terms: is a autosomal recessive disease; is a familial nephrotic syndrome
Evidence codes: IEA electronic annotation

Associated genes (1):
- Emp2 (epithelial membrane protein 2): implicated via orthology, IEA based on EMP2 (Hsa)
